Organism: Rattus norvegicus
Source: Alliance of Genome Resources disease annotations
Evidence codes: IEA electronic annotation

Associated genes (1):
- Ppp2r3c (protein phosphatase 2, regulatory subunit B'', gamma): implicated via orthology, IEA based on PPP2R3C (Hsa)

Disease: spermatogenic failure 36
A spermatogenic failure characterized by spermatozoa showing anomalies of the head, acrosome, and nucleus of the sperm resulting in reduced fertility that has material basis in heterozygous mutation in the PPP2R3C gene on chromosome 14q13.2.
Identifier: DOID:0111921
Synonyms: SPGF36
Parent terms: is a autosomal dominant disease; is a spermatogenic failure
